adenine phosphoribosyltransferase deficiency
Homo sapiens, DISEASES (Jensen lab), knowledge channel; confidence from 1 to 5

A purine-pyrimidine metaobolic disorder characterized by the formation 2,8-dihydroxyadenine stones and renal failure secondary to intratubular crystalline precipitation and has material basis in homozygous or compound heterozygous mutation in the gene encoding adenine phosphoribosyltransferase (APRT) on chromosome 16q24.

Identifier: DOID:0060350
Synonyms: 2,8-Dihydroxyadenine Urolithiasis; 2,8-Dihydroxyadeninuria; APRTD; APRT Deficiency; APRT-RELATED CONDITION; APRT-RELATED DISORDERS
Parent terms: is a autosomal recessive disease; is a urolithiasis; is a purine-pyrimidine metabolic disorder

Genes annotated directly (1):
- APRT (adenine phosphoribosyltransferase): confidence 5, MedlinePlus
